TGIF2LX (TGFB induced factor homeobox 2 like X-linked)
Homo sapiens, ChEA3 tissue library, retina

Content: genes co-expressed with the factor in samples of this tissue

Co-expressed genes (300):
AL050303.11, LCE4A, RP11-411G2.1, RP11-1079J22.1, UBE2WP1, OR51B2, IGKV1OR-3, ZYG11AP1, LCE3A, ATP5F1AP1, DDX39BP2, AC023347.2, LCE2A, BP-2168N6.3, TRGV5, PGBD4P8, KPRP, LCE3D, SPANXN3, SPANXD, CT47A7, RP1-200G19.1, LCP1, DEFB103B, SPANXN4,
RP11-80N2.2, DEFB103A, RP11-1J4.1, ZBED1P1, LLNLF-18A12.1, SLCO1B3, SPANXA1, SPANXA2, MAT1A, OR51B5, SLCO1B7, KRTAP2-1, SLCO1B1, COX7BP1, TRBV24-1, RP11-240G22.1, IGKV1OR-2, CYP2C60P, AC139712.1, PTGES3P5, LA16C-13E4.3, RP11-114H23.3, OR51B4, RP11-545J16.1, TOPORSLP,
TRGV6, RP11-40F6.1, RP11-844P9.2, CLPSL2, RP11-651J20.1, TMEM158, LCE1E, YWHAQP9, RP11-295P22.2, CD2, SPANXB1, C10orf120, TRGV5P, RP11-359H18.2, IMPDH1P4, AC098826.5, IL1RAPL1, RP11-338C15.2, RP11-125O5.2, ABBA01000934.1, AC093106.4, XKR3, ZNF863P, DIRC3, SETP7,
RP11-548B3.3, RP11-815J4.5, RP11-195C7.3, CST2, HMGB3P20, NLRP10, XG, OXGR1, MME, IL9RP3, RPL21P24, CIMAP1D, RP1-52J10.9, CDK17, OR51B3P, RP11-226F19.1, PHLDA1, KRTAP4-9, VN1R92P, CCL24, NTF6B, AC009238.8, SERINC2, TMEM233, KRTAP1-5,
IL1B, PCDH8P1, OR5K1, SBK2, EIF4A1P12, RP11-370I10.4, SLAMF7, RP11-485B17.9, PTP4A1P5, RP11-468N14.7, FOXB1, RP11-362M19.1, LCE1B, RP11-290L1.7, MAGEC2, UBE2FP1, OR52N2, LHB, SPANXN2, TRBV10-3, CPA3, RP11-564P9.1, STEAP1B, CCRL2, RP11-703I16.3,
AC009237.16, SH2D1B, MAGEC1, CTB-60B18.6, SH2D5, COX6CP13, BP-21264C1.1, IMMP1LP1, ADORA2B, E2F7, KRTAP1-1, IGFL3, CTB-60B18.23, SH2B3, RP11-241F15.9, RPL17P49, BRD7P6, RP11-197O8.1, DPY19L2P5, AOX1, DHH, RPS29P2, RP11-2G1.2, KRTAP2-3, AC073850.6,
SSMEM1, RP11-19N8.2, TMEM71, KRTAP4-7, ABHD5, RP11-361F19.1, NDUFB9P2, BNIP3P11, DEFB122, RP11-529A4.4, ARL5AP4, HMGB1P48, USP17L8, AC005077.14, RP11-241F15.1, RP11-351O2.2, CAPZA3, LCE1F, RP11-478L17.1, EBLN1, SCN5A, C1QTNF2, CTD-2218G20.1, CH507-42P11.2, NEU2,
AC091813.2, AC009237.6, MGLL, TRGV4, TRAV30, CORO1C, AC009237.17, AC009238.7, FMNL1, HMGA1P8, DHFR2, RP11-864G5.1, SP140, PGLYRP1, NDUFB4P4, NHERF2, SDC1, RAP1BP1, HOXB9, DPP9, NLRP3, PLA2G12AP1, WI2-2118C23.2, FAM47C, RP11-475I24.7,
RP5-865E18.2, TMEM270, PTGER4P2, TEX36, ALX1, FOXM1, ITPKA, RP11-373E16.1, IGHV3-74, RP4-733B9.1, MARCHF4, SPRING1, ASB1, RP1-7G5.5, FUCA1P1, ATP8B1, RP11-874G11.1, CTC-320C6.1, TMEM156, DDTP1, ARL4C, AGTR1, ADAMTS14, RP11-478C1.8, RP11-201K10.3,
UGCG, CSF2, PSMD2, ATOH1, DASS-161H22.6, CTC-451A6.5, ATP6V1G2-DDX39B, BMAL2, RP11-298A10.1, CDK2, SSR3, FAABTP, FST, C1QTNF9B, AC010878.3, KMT5A, RP11-703I16.2, RP11-495P10.9, RP11-1109M24.13, RP5-878I13.2, CCNQP1, AC104650.1, F3, AMIGO2, PTPN11,
TRIM6, STEAP1, EIF5A2, RP11-208C17.4, RP11-235E17.5, TNFRSF8, RP3-341D10.1, RP11-263K19.8, NMT2, TFDP1, RP11-666A1.4, RP11-395C3.1, SPMAP2L, CTB-60B18.15, RP11-396M11.1, NRGN, RUNX1, TMPOP1, LDC1P, RP13-347D8.7, OR6E1P, CXADRP2, PALM2AKAP2, PHLDA2, BATF3,
OR10Y1P, DEFB105A, KNOP1P3, TTC39CP1, AK4P4, SNRPGP15, TIMP4, RRS1, TNNT1, MYH16, ARHGAP29, RP11-23J9.6, ARHGAP27, GLTP, CBLN4, RP1-53C18.3, STX2, C1GALT1P2, RFPL4A, ANKRD1, HSF2BP, WSB2, VPS26A, CFAP45, RPL18AP7
